Organism: Homo sapiens
Source: Harmonizome dataset GWASdb SNP-Disease Associations
Set type: disease
Association: gene-disease associations by manual GWAS curation
Measurement: genetic association by data aggregation from genome-wide association and other genetic association studies

Genes (144):
- CETP (cholesteryl ester transfer protein)
- ABCA1 (ATP binding cassette subfamily A member 1)
- PSKH1 (protein serine kinase H1)
- LOC157273 (uncharacterized LOC157273)
- GALNT2 (polypeptide N-acetylgalactosaminyltransferase 2)
- HECTD4 (HECT domain E3 ubiquitin protein ligase 4)
- HNF4A (hepatocyte nuclear factor 4 alpha)
- LIPC (lipase C, hepatic type)
- APOB (apolipoprotein B)
- F2 (coagulation factor II, thrombin)
- FADS1 (fatty acid desaturase 1)
- LPL (lipoprotein lipase)
- APOC1 (apolipoprotein C1)
- TTC39B (tetratricopeptide repeat domain 39B)
- CMIP (c-Maf inducing protein)
- PABPC4 (poly(A) binding protein cytoplasmic 4)
- UBE2L3 (ubiquitin conjugating enzyme E2 L3)
- STARD3 (StAR related lipid transfer domain containing 3)
- TRPS1 (transcriptional repressor GATA binding 1)
- DOCK6 (dedicator of cytokinesis 6)
- NUTF2 (nuclear transport factor 2)
- SLC39A8 (solute carrier family 39 member 8)
- MMAB (metabolism of cobalamin associated B)
- CELSR2 (cadherin EGF LAG seven-pass G-type receptor 2)
- FPR3 (formyl peptide receptor 3)
- TBL2 (transducin beta like 2)
- ABCA8 (ATP binding cassette subfamily A member 8)
- FAM13A (family with sequence similarity 13 member A)
- DAGLB (diacylglycerol lipase beta)
- RBM5 (RNA binding motif protein 5)
- SNX13 (sorting nexin 13)
- PGS1 (phosphatidylglycerophosphate synthase 1)
- NECTIN2 (nectin cell adhesion molecule 2)
- STAB1 (stabilin 1)
- KCTD10 (potassium channel tetramerization domain containing 10)
- MARCHF8 (membrane associated ring-CH-type finger 8)
- ZNF664 (zinc finger protein 664)
- ARL15 (ARF like GTPase 15)
- CPS1 (carbamoyl-phosphate synthase 1)
- ANGPTL8 (angiopoietin like 8)
- PCIF1 (phosphorylated CTD interacting factor 1)
- SETD2 (SET domain containing 2, histone lysine methyltransferase)
- DNAJC13 (DnaJ heat shock protein family (Hsp40) member C13)
- FTO (FTO alpha-ketoglutarate dependent dioxygenase)
- C1orf220 (chromosome 1 putative open reading frame 220)
- SBNO1 (strawberry notch homolog 1)
- GSK3B (glycogen synthase kinase 3 beta)
- ANGPTL4 (angiopoietin like 4)
- METTL25B (methyltransferase like 25B)
- DPEP3 (dipeptidase 3)
- PCNX3 (pecanex 3)
- NR1H3 (nuclear receptor subfamily 1 group H member 3)
- ATG7 (autophagy related 7)
- LOC100507053 (uncharacterized LOC100507053)
- DPEP2 (dipeptidase 2)
- GFOD2 (Gfo/Idh/MocA-like oxidoreductase domain containing 2)
- POU2F3 (POU class 2 homeobox 3)
- TOMM40 (translocase of outer mitochondrial membrane 40)
- GABBR2 (gamma-aminobutyric acid type B receptor subunit 2)
- BTBD1 (BTB domain containing 1)
- WDR81 (WD repeat domain 81)
- PDE10A (phosphodiesterase 10A)
- ZNF236 (zinc finger protein 236)
- MYO1H (myosin IH)
- FADS2 (fatty acid desaturase 2)
- TCF7L2 (transcription factor 7 like 2)
- KIF26B (kinesin family member 26B)
- FHOD3 (formin homology 2 domain containing 3)
- OAS3 (2'-5'-oligoadenylate synthetase 3)
- SH3RF1 (SH3 domain containing ring finger 1)
- SHLD1 (shieldin complex subunit 1)
- FAH (fumarylacetoacetate hydrolase)
- HERPUD1 (homocysteine inducible ER protein with ubiquitin like domain 1)
- PEBP4 (phosphatidylethanolamine binding protein 4)
- COL27A1 (collagen type XXVII alpha 1 chain)
- CNTN4 (contactin 4)
- CSMD1 (CUB and Sushi multiple domains 1)
- FBXL17 (F-box and leucine rich repeat protein 17)
- TRAPPC8 (trafficking protein particle complex subunit 8)
- TRPM3 (transient receptor potential cation channel subfamily M member 3)
- PCSK7 (proprotein convertase subtilisin/kexin type 7)
- SCN3B (sodium voltage-gated channel beta subunit 3)
- NEGR1 (neuronal growth regulator 1)
- TMEM120B (transmembrane protein 120B)
- INVS (inversin)
- ERBB4 (erb-b2 receptor tyrosine kinase 4)
- TMEM106B (transmembrane protein 106B)
- CLCN3 (Cl-/H+ antiporter 3)
- LDLR (low density lipoprotein receptor)
- NINL (ninein like)
- SLIT2 (slit guidance ligand 2)
- DUOX1 (dual oxidase 1)
- AUNIP (aurora kinase A and ninein interacting protein)
- POU1F1 (POU class 1 homeobox 1)
- ZNF57 (zinc finger protein 57)
- CERS6 (ceramide synthase 6)
- LRFN5 (leucine rich repeat and fibronectin type III domain containing 5)
- DLG2 (discs large MAGUK scaffold protein 2)
- NPAS3 (neuronal PAS domain protein 3)
- PCSK2 (proprotein convertase subtilisin/kexin type 2)
- CCDC190 (coiled-coil domain containing 190)
- MSRA (methionine sulfoxide reductase A)
- MTFR1L (mitochondrial fission regulator 1 like)
- ID4 (inhibitor of DNA binding 4)
- TEX10 (testis expressed 10)
- RMDN2 (regulator of microtubule dynamics 2)
- ECT2L (epithelial cell transforming 2 like)
- PTPRN2 (protein tyrosine phosphatase receptor type N2)
- PABPC1L (poly(A) binding protein cytoplasmic 1 like)
- MECOM (MDS1 and EVI1 complex locus)
- LOXL2 (lysyl oxidase like 2)
- PLB1 (phospholipase B1)
- RAB3C (RAB3C, member RAS oncogene family)
- SRGAP1 (SLIT-ROBO Rho GTPase activating protein 1)
- CA12 (carbonic anhydrase 12)
- PTPRD (protein tyrosine phosphatase receptor type D)
- EXOC6 (exocyst complex component 6)
- PCDH9 (protocadherin 9)
- ASIC2 (acid sensing ion channel subunit 2)
- TENM2 (teneurin transmembrane protein 2)
- MFHAS1 (multifunctional ROCO family signaling regulator 1)
- PLCB4 (phospholipase C beta 4)
- SORCS3 (sortilin related VPS10 domain containing receptor 3)
- RASGRP4 (RAS guanyl releasing protein 4)
- ALK (ALK receptor tyrosine kinase)
- COL19A1 (collagen type XIX alpha 1 chain)
- GINS1 (GINS complex subunit 1)
- LSAMP (limbic system associated membrane protein)
- ERP44 (endoplasmic reticulum protein 44)
- KIRREL3 (kirre like nephrin family adhesion molecule 3)
- HPCAL1 (hippocalcin like 1)
- ARHGAP25 (Rho GTPase activating protein 25)
- SLC9A9 (solute carrier family 9 member A9)
- HTT (huntingtin)
- CSMD3 (CUB and Sushi multiple domains 3)
- TRIB1 (tribbles pseudokinase 1)
- NUP93 (nucleoporin 93)
- CTNNA2 (catenin alpha 2)
- SIK3 (SIK family kinase 3)
- GARRE1 (granule associated Rac and RHOG effector 1)
- EGFR (epidermal growth factor receptor)
- GPR139 (G protein-coupled receptor 139)
- IPO8 (importin 8)
- HHAT (hedgehog acyltransferase)

Set: cholesterol ester storage disease
Link: http://jjwanglab.org/gwasdb/gwasdb2/gwasdb2/go_trait/DOID:14502
